# optic atrophy 7

Organism: Mus musculus
Source: Alliance of Genome Resources disease annotations
Evidence codes: IEA electronic annotation

An optic atrophy characterized by juvenile onset, severe bilateral deficiency in visual acuity, optic disc pallor, and central scotoma that has material basis in homozygous or compound heterozygous mutation in the TMEM126A gene on chromosome 11q14.1.

Associated genes (1):
- Tmem126a (transmembrane protein 126A): implicated via orthology, IEA based on TMEM126A (Hsa)

Identifier: DOID:0111437
Synonyms: AUTOSOMAL RECESSIVE OPTIC ATROPHY, OPA7 TYPE; OPA7; optic atrophy 7 with or without auditory neuropathy; TMEM126A-RELATED DISORDERS
Parent terms: is a autosomal recessive disease; is a Hereditary Optic Atrophies
